GO term: peptidase inhibitor activity
Species: Homo sapiens
Database: Gene Ontology annotations
Description: Binds to and stops, prevents or reduces the activity of a peptidase, any enzyme that catalyzes the hydrolysis peptide bonds.
Identifier: GO:0030414
Parent terms: is a enzyme inhibitor activity; is a peptidase regulator activity
Child terms with annotated genes: endopeptidase inhibitor activity (165); peptidyl-dipeptidase inhibitor activity (1)
Aspect: molecular function
Evidence codes: IDA direct assay; IEA electronic annotation; NAS non-traceable author statement

Genes annotated directly (11):
- A2ML1 (alpha-2-macroglobulin like 1): enables, IDA PMID:16298998
- APP (amyloid beta precursor protein): enables, IDA (part of negative regulation of amyloid-beta formation; occurs in extracellular region; has input BACE1; directly negatively regulates endopeptidase activity) PMID:22491325
- CST3 (cystatin C): enables, IDA (has input CTSL; has input CTSC) PMID:18256700
- CST7 (cystatin F): enables, IDA (has input CTSL; has input CTSC) PMID:18256700; IDA (has input CTSH; has input CTSL; occurs in monocyte-derived dendritic cell; occurs in monocyte-derived dendritic cell; has input CTSS) PMID:22365146; IEA
- OPRPN (opiorphin prepropeptide): enables, IDA PMID:17101991
- PARK7 (Parkinsonism associated deglycase): enables, IDA (has input OTUD7B; part of negative regulation of protein K48-linked deubiquitination) PMID:21097510
- RENBP (renin binding protein): enables, IDA PMID:9990133
- SERPINB1 (serpin family B member 1): enables, IDA PMID:26701651
- SIMC1 (SUMO interacting motifs containing 1): enables, IDA PMID:23707407
- TIMP1 (TIMP metallopeptidase inhibitor 1): enables, IDA PMID:9573338
- TIMP2 (TIMP metallopeptidase inhibitor 2): enables, IDA PMID:9573338; IEA

Genes annotated directly: enables, IEA (21):
- TFPI2 (tissue factor pathway inhibitor 2)
- WFDC1 (WAP four-disulfide core domain 1)
- WFDC10B (WAP four-disulfide core domain 10B)
- WFIKKN1 (WAP, follistatin/kazal, immunoglobulin, kunitz and netrin domain containing 1)
- WFDC12 (WAP four-disulfide core domain 12)
- ANOS1 (anosmin 1)
- WFDC3 (WAP four-disulfide core domain 3)
- SPINK1 (serine peptidase inhibitor Kazal type 1)
- TFPI (tissue factor pathway inhibitor)
- PI3 (peptidase inhibitor 3)
- WFIKKN2 (WAP, follistatin/kazal, immunoglobulin, kunitz and netrin domain containing 2)
- SPINK5 (serine peptidase inhibitor Kazal type 5)
- WFDC8 (WAP four-disulfide core domain 8)
- SLPI (secretory leukocyte peptidase inhibitor)
- WFDC6 (WAP four-disulfide core domain 6)
- WFDC2 (WAP four-disulfide core domain 2)
- SSPOP (SCO-spondin, pseudogene)
- WFDC10A (WAP four-disulfide core domain 10A)
- WFDC5 (WAP four-disulfide core domain 5)
- UMODL1 (uromodulin like 1)
- EPPIN (epididymal peptidase inhibitor)

Complexes and other annotated entities (2):
- Cathepsin-B - cystatin-A complex: enables, IDA PMID:20860624
- Vitronectin-PAI-1 complex: enables, NAS PMID:10821827

Further genes annotated to more specific terms (140):
SMR3B SPINK9 COL28A1 BIRC6 SERPINB2 C3P1 AGT ITIH3 SERPINA1 CST9LP1 CARD16 HRG SPINT1 CST9L SERPINC1 FETUB GBP2 CD109 SERPINA4 SERPINE2 TIMP3 KNG1 SERPINA12 CSTL1 PTTG2
SERPINB6 SERPINA9 CRIM1 CAST CST11 CST6 CRB2 SERPINB13 SERPINB8 ITIH1 SPP2 C5 COL7A1 SERPINH1 SERPINB3 SPINT4 WFDC11 ITIH4 GAPDH PAPLN SERPINA2 PSMF1 SERPINB10 SERPINB4 CST2
ANXA2 GBP5 SERPINB7 NAIP ITIH6 ARRB1 NLRP7 SERPINA7 SNCA C4A RECK USP14 A2M SERPIND1 SERPINA5 ITIH5 HMSD C3 PTTG3P WFDC13 SERPINI2 SERPINA6 THBS1 RARRES1 CAPN2
SERPINA11 FURIN SERPINB5 SPOCK2 SERPINA13P UCHL5 APLP2 PZP AHSG CSTB SPINK2 C4B CST5 CSTA SPINK7 PTTG1 BIRC8 ITIH2 SPINK14 BIN1 CST4 NGF CPAMD8 LXN SPOCK1
SPINT2 SERPINE1 SPINK6 SMR3A SERPINA3 TIMP4 PCSK5 LCN1 SERPINB9 WFDC9 PCSK1N SERPINB12 SERPINF1 SORL1 SERPINF2 XIAP COL6A3 CSN2 CST1 LTF BST2 GPC3 MIMS1 SERPINA10 CST8
OVOS1P BIRC7 SPINK4 SERPINE3 SERPING1 SPINT3 AMBP COL4A3 SPOCK3 LPA SERPINI1 MANSC4 A0AAG2SWI5 SERPINB11 PRNP
